# ZEB2 (zinc finger E-box binding homeobox 2)

Organism: Homo sapiens
Source: ChEA3 tissue library, pancreas
Content: genes co-expressed with the factor in samples of this tissue

Co-expressed genes (300):
DOK2, ARHGEF6, LCP2, PIK3CG, GIMAP6, PLEK, FYB1, GIMAP5, TIPE2, DOCK2, ERG, CYRIA, PIK3R5, APBB1IP, FLI1, GIMAP8, RCSD1, CALHM6, SNX20, AIF1, CYTIP, MEF2C, ZNF366, BTK, NKG7,
GIMAP1, DOCK8, C19orf38, GIMAP7, NHSL2, P2RY13, EVI2B, TYROBP, AL078584.1, PRKCB, CST7, SASH3, GVINP1, SIGLEC9, NCKAP1L, TASL, CCL14, GIMAP4, ARHGAP25, WIPF1, SLA, ABI3, CD244, KLRB1, TBX21,
GMFG, FGR, HCK, GZMA, IKZF1, RIPOR2, TFEC, RASSF2, AC013264.1, BIN2, C1orf162, IL16, MEOX2, LRRK2, IPCEF1, STAP1, FAM107A, PIP4K2A, JAML, TAGAP, FCGR3A, CD48, TMEM71, IRAG2, CD300A,
GAPT, CX3CR1, MPEG1, TRGC2, XXBAC-BCX360G3.2, XXBAC-BPG554J19.2, CYBB, EVI2A, ANO2, IRF4, HCLS1, CEACAM21, IRF8, WAS, MNDA, GIMAP2, ZNF831, ARHGDIB, STK17B, NCF4, SP140, PPP1R16B, GZMB, LY86, LYN,
PHOSPHO1, MBNL3, STX11, MORC3, GZMH, TNFSF8, LILRA1, TRAT1, JAK2, CD52, GNLY, PRKCQ, TRAF3IP3, BCL11B, CD2, CASP1, LSP1, PYHIN1, H4C13, SH2D1A, NIN, GYPC, SCLT1, NFATC3, PTPN22,
MYO1G, ARHGAP15, ZNF75A, C1orf115, PTPRCAP, UBASH3A, CELF2, AC079325.6, CD53, FGFBP2, ADGRE1, EPB41, ZEB1, DNASE1L3, BCL2, TRIM58, S100A12, FLACC1, PTPRC, MEFV, GAB3, BCL6B, NCF1, GPSM3, GPR174,
PRF1, NFE2, SPI1, SPTA1, BANK1, KLF1, CD5L, MYO1F, ARHGAP9, TRAC, PREX2, BTLA, FPR1, AQP9, RP11-206L10.8, FAM13B, GYPA, SAMSN1, SIGLEC17P, SEPTIN6, SKAP1, PCMTD1, STK4, OR2W3, RAB8A,
S100A9, AC009950.1, GNGT2, H2AC8, NCF1B, FAM78A, AOAH, LCP1, STK10, TXK, BCL2A1, FCN1, KLRC4-KLRK1, MYCT1, SHE, FABP4, FASLG, PRKCH, AC005086.3, LYL1, MYL4, THEMIS, NCF2, FGL2, MATK,
FCRL6, GPR65, SPIC, CD247, APOL3, ARHGAP31, H3C11, LST1, CA1, CXCR1, RASGRP4, S100A8, P2RY10, AKNA, MOB3A, NFATC2, FCER1G, CLEC7A, PSTPIP2, C11orf21, IRAK3, CTB-133G6.1, LRRC25, TRAK2, PSTPIP1,
FCGR3B, IL2RB, LILRA4, SLAMF1, DTHD1, SLAMF6, HBA2, SLFN14, RASSF3, MIER1, CLEC12A, CLECL1, TRIM10, BCL2L2-PABPN1, PALMD, ARL11, CLEC10A, IFIT1B, H2AC16, IL18RAP, MARCHF1, GBP5, GIT2, PROK2, H2BC14,
CTSW, CD3E, RP11-632K20.7, TXLNB, NCR1, SH2D3C, CXCR2, XK, H4C6, CD300E, XXBAC-BPG541D20.6, HBM, TRGV7, CD86, CEACAM3, H1-3, ATP8B4, HACD4, ICAM3, SMAP2, FBXW7, PILRA, H2AC14, MBD2, TRGV8,
H2BC7, APLF, ADGRE3, CCDC7, THEMIS2, TBC1D31, SNCA, ZCCHC7, CASP5, CARD8, MPO, SSH2, FNBP1, FMO2, BMS1P7, BTNL10P, MBNL1, SH2D1B, SIGLEC7, DOCK10, NCR3, TRBC1, CCDC69, BCL11A, IKZF3
